Environmentally Induced Seizures MP:0009358
Mus musculus, Enrichr library MGI Mammalian Phenotype Level 4 2024

Set type: genes associated with a phenotype
Resource: http://www.informatics.jax.org/

Genes (26):
- Slc2a1 (solute carrier family 2 (facilitated glucose transporter), member 1)
- Slc17a5 (solute carrier family 17 (anion/sugar transporter), member 5)
- Fgf13 (fibroblast growth factor 13)
- Hdac4 (histone deacetylase 4)
- Kcnj6 (potassium inwardly-rectifying channel, subfamily J, member 6)
- Asnsd1 (asparagine synthetase domain containing 1)
- Atp1a3 (ATPase, Na+/K+ transporting, alpha 3 polypeptide)
- Lhx6 (LIM homeobox protein 6)
- Scn1a (sodium channel, voltage-gated, type I, alpha)
- Ca7 (carbonic anhydrase 7)
- Cntnap2 (contactin associated protein-like 2)
- Dyrk1a (dual-specificity tyrosine phosphorylation regulated kinase 1a)
- Coq8a (coenzyme Q8A)
- Scn1b (sodium channel, voltage-gated, type I, beta)
- Alg13 (asparagine-linked glycosylation 13)
- Usf1 (upstream transcription factor 1)
- Lgi1 (leucine-rich repeat LGI family, member 1)
- Nrp2 (neuropilin 2)
- Plp1 (proteolipid protein (myelin) 1)
- Shank3 (SH3 and multiple ankyrin repeat domains 3)
- Mecp2 (methyl CpG binding protein 2)
- Mbp (myelin basic protein)
- Elfn1 (leucine rich repeat and fibronectin type III, extracellular 1)
- Atp6v1b2 (ATPase, H+ transporting, lysosomal V1 subunit B2)
- Pah (phenylalanine hydroxylase)
- Ndufs4 (NADH:ubiquinone oxidoreductase core subunit S4)
